Organism: Homo sapiens
Source: GenCC gene-disease validity submissions

Genes (1):
- COL3A1 (collagen type III alpha 1 chain): definitive (autosomal dominant, ClinGen) PMID:2365710 PMID:2834369; supportive (autosomal dominant, Orphanet) PMID:20301667

Disease: Ehlers-Danlos syndrome, vascular type
Identifier: MONDO:0017314
